Organism: Homo sapiens
Source: miEAA, GO Annotations indirect mature

microRNAs (222):
hsa-let-7a-5p, hsa-let-7b-5p, hsa-let-7c-5p, hsa-let-7d-5p, hsa-let-7e-5p, hsa-let-7f-5p, hsa-let-7g-5p, hsa-let-7i-5p, hsa-miR-106b-5p, hsa-miR-107, hsa-miR-1225-3p, hsa-miR-1227-3p, hsa-miR-122b-3p, hsa-miR-124-3p, hsa-miR-1247-3p, hsa-miR-1266-5p, hsa-miR-1277-5p, hsa-miR-1286, hsa-miR-129-5p, hsa-miR-1290, hsa-miR-1295b-5p, hsa-miR-141-3p, hsa-miR-142-3p, hsa-miR-143-3p, hsa-miR-147a,
hsa-miR-152-3p, hsa-miR-155-5p, hsa-miR-17-5p, hsa-miR-182-5p, hsa-miR-184, hsa-miR-190a-3p, hsa-miR-1912-3p, hsa-miR-19a-3p, hsa-miR-19b-3p, hsa-miR-203a-3p, hsa-miR-20a-5p, hsa-miR-20b-3p, hsa-miR-20b-5p, hsa-miR-21-3p, hsa-miR-21-5p, hsa-miR-2113, hsa-miR-2114-5p, hsa-miR-214-5p, hsa-miR-218-5p, hsa-miR-223-5p, hsa-miR-24-3p, hsa-miR-25-3p, hsa-miR-26b-5p, hsa-miR-27a-3p, hsa-miR-27b-3p,
hsa-miR-297, hsa-miR-302b-5p, hsa-miR-302d-5p, hsa-miR-3122, hsa-miR-3129-3p, hsa-miR-3160-3p, hsa-miR-3163, hsa-miR-3194-3p, hsa-miR-331-3p, hsa-miR-335-5p, hsa-miR-33b-3p, hsa-miR-34a-5p, hsa-miR-3613-3p, hsa-miR-3622a-5p, hsa-miR-3662, hsa-miR-3664-3p, hsa-miR-3674, hsa-miR-3680-3p, hsa-miR-3692-5p, hsa-miR-371a-5p, hsa-miR-371b-5p, hsa-miR-372-5p, hsa-miR-373-5p, hsa-miR-375-3p, hsa-miR-377-5p,
hsa-miR-383-3p, hsa-miR-3913-5p, hsa-miR-3927-3p, hsa-miR-3929, hsa-miR-410-3p, hsa-miR-4252, hsa-miR-4269, hsa-miR-4280, hsa-miR-4282, hsa-miR-4300, hsa-miR-4325, hsa-miR-4423-3p, hsa-miR-4433a-3p, hsa-miR-4451, hsa-miR-4458, hsa-miR-4478, hsa-miR-448, hsa-miR-4487, hsa-miR-4494, hsa-miR-4500, hsa-miR-450a-1-3p, hsa-miR-450b-3p, hsa-miR-450b-5p, hsa-miR-4518, hsa-miR-455-3p,
hsa-miR-4635, hsa-miR-4668-5p, hsa-miR-4695-5p, hsa-miR-4698, hsa-miR-4709-3p, hsa-miR-4715-3p, hsa-miR-4722-5p, hsa-miR-4749-3p, hsa-miR-4753-5p, hsa-miR-4768-3p, hsa-miR-4770, hsa-miR-4777-5p, hsa-miR-4804-5p, hsa-miR-484, hsa-miR-494-3p, hsa-miR-5010-3p, hsa-miR-5011-5p, hsa-miR-507, hsa-miR-5089-5p, hsa-miR-511-3p, hsa-miR-513a-5p, hsa-miR-515-3p, hsa-miR-5189-3p, hsa-miR-518d-5p, hsa-miR-518e-5p,
hsa-miR-518f-5p, hsa-miR-5197-5p, hsa-miR-519a-5p, hsa-miR-519b-5p, hsa-miR-519c-5p, hsa-miR-519d-3p, hsa-miR-519e-3p, hsa-miR-520c-5p, hsa-miR-520g-5p, hsa-miR-522-5p, hsa-miR-523-5p, hsa-miR-526a-5p, hsa-miR-526b-5p, hsa-miR-548a-3p, hsa-miR-548aa, hsa-miR-548ac, hsa-miR-548ae-3p, hsa-miR-548ah-3p, hsa-miR-548aj-3p, hsa-miR-548am-3p, hsa-miR-548ap-3p, hsa-miR-548aq-3p, hsa-miR-548ar-3p, hsa-miR-548as-3p, hsa-miR-548at-3p,
hsa-miR-548ay-3p, hsa-miR-548az-3p, hsa-miR-548az-5p, hsa-miR-548bb-3p, hsa-miR-548d-3p, hsa-miR-548e-3p, hsa-miR-548f-3p, hsa-miR-548h-3p, hsa-miR-548j-3p, hsa-miR-548t-3p, hsa-miR-548t-5p, hsa-miR-548u, hsa-miR-548x-3p, hsa-miR-548z, hsa-miR-549a-3p, hsa-miR-551a, hsa-miR-551b-3p, hsa-miR-552-5p, hsa-miR-557, hsa-miR-5571-5p, hsa-miR-558, hsa-miR-5582-3p, hsa-miR-5582-5p, hsa-miR-5583-5p, hsa-miR-5588-3p,
hsa-miR-5589-3p, hsa-miR-5591-5p, hsa-miR-564, hsa-miR-567, hsa-miR-5690, hsa-miR-5691, hsa-miR-580-3p, hsa-miR-6071, hsa-miR-6073, hsa-miR-6078, hsa-miR-6083, hsa-miR-6086, hsa-miR-6088, hsa-miR-616-5p, hsa-miR-6499-3p, hsa-miR-6505-3p, hsa-miR-6510-3p, hsa-miR-6513-5p, hsa-miR-6516-5p, hsa-miR-665, hsa-miR-6715b-5p, hsa-miR-6726-5p, hsa-miR-6728-3p, hsa-miR-6728-5p, hsa-miR-6769a-3p,
hsa-miR-6771-3p, hsa-miR-6799-5p, hsa-miR-6805-3p, hsa-miR-6818-5p, hsa-miR-6826-5p, hsa-miR-6831-5p, hsa-miR-6844, hsa-miR-6867-5p, hsa-miR-6872-3p, hsa-miR-7-5p, hsa-miR-7161-5p, hsa-miR-769-3p, hsa-miR-7703, hsa-miR-7977, hsa-miR-8063, hsa-miR-8087, hsa-miR-873-5p, hsa-miR-887-5p, hsa-miR-920, hsa-miR-93-3p, hsa-miR-93-5p, hsa-miR-98-5p

microRNA set: response to redox state (GO:0051775)
